ZNF704 (zinc finger protein 704)
Homo sapiens, ChEA3 tissue library, adipose

Content: genes co-expressed with the factor in samples of this tissue

Co-expressed genes (300):
BCL2, SORBS1, COBLL1, SMARCA2, NTRK2, RNF180, PREX2, ITSN2, ARHGEF6, ABCA10, ABLIM1, MRTFB, CFLAR, FREM1, DENND11, EBF1, SIK2, PPP1R12B, WNK1, TACC1, SOX5, BICRAL, CEP68, STARD9, EPB41L2,
ITSN1, AFF1, PDZD2, PPP1R9A, CAPS2, DNM3, TSHZ2, SHE, AR, DMD, ATP9A, ATF7IP, CACHD1, NFIB, B4GALNT2, N4BP2L2, SNX1, OGA, PER3, APBB2, FRY, SESTD1, RALGAPA2, TCF4, ABCA5,
NR2C2, GHR, KIAA1671, PIK3CB, AC013461.1, UTRN, FIGN, TFDP2, KDM7A, BLTP1, NCOA1, THSD7A, PTPRB, CRYBG3, ZNF366, TNS1, ARID4A, CEP126, DIAPH2, SHROOM4, KLF8, MAGI1, ARHGAP21, LYST, KANSL1L,
MDM4, TNRC6A, MARF1, NSD3, KLHL3, DNAAF9, BMPR2, DDR2, SP1, ITGA1, ZNF33A, ELK4, GPR155, PPM1L, ABCA8, THSD7B, ARHGEF7, COL25A1, SH3D19, CDS2, FRYL, RGS22, PLXNA4, CNTNAP3B, MAST4,
TRMT10B, ATXN1L, DOCK9, KDM3B, PHLDB2, PARD3B, FYCO1, CARINH, LRCH1, ABCA9, SECISBP2, AFDN, FLT1, DMAC2L, SCAF11, RNF38, F8, PTPN21, MTURN, MCTP1, NBPF19, CLASP2, FAM13A, PCDHB16, CEP112,
ALG13, SASH1, MOB3B, KIF16B, ZNF280D, YPEL2, FOXJ3, KIF13A, TENM1, MYO5C, INO80D, SPTBN1, PCM1, NPIPB4, RBMS3, LVRN, RMND5A, ZNF621, PTPRM, GOLGA4, WWP1, EPAS1, AC024560.3, EIF4EBP2, ZNF736,
LIMCH1, CD93, ESR1, ALPK1, CELF2, ERICH1, EEF2K, ADAM22, ARPP19, ANKRD12, RBMS2, EXOC6B, C2CD2, NFAT5, PALM2AKAP2, MKLN1, FOXN3, GARNL3, NBPF10, BAZ2B, FBXO25, MTMR12, ARFGEF3, FGF13, GAB1,
NFIA, KMT2C, DSC2, MYCBP2, DUSP16, GABRE, KDM3A, GSE1, NR3C2, PTPN11, AGO4, ZBTB44, SETD7, POU2F1, FNIP2, ZNF471, LRRC8C, PRKCH, KDR, MON2, HYCC2, XRN1, PPM1A, DOCK4, NKTR,
PECAM1, LPP, DICER1, PLEKHM3, LAMA3, ZNF662, GOLGB1, MPV17L, MPDZ, AKAP11, TMTC1, KALRN, MARK1, CNTNAP3, FRMD4B, ATP2B4, HIPK3, KLF3, RCOR3, ST8SIA4, SYNE2, RNF19A, FGD5, CCSER1, CREBRF,
PTGR3, SIPA1L2, AHNAK, ARPIN, GNAL, TTC3P1, RABGAP1L, EFCAB14, PELI2, DGKE, CFAP69, FRMD4A, NR5A2, PIKFYVE, PLEKHH2, CPED1, GRK3, ATOSA, MGAT4A, DMTF1, ZNF292, ARID1B, SEMA6A, SGK3, PGM5,
PBRM1, PHC3, ZBTB37, SMG1, PZP, RNF150, POLI, ZNF493, STX7, MYSM1, ANKRD40, APOL6, ASH1L, MYOM1, ZEB2, CEP95, RAPGEF2, RASGRF2, REV1, POGZ, ZNF326, ZSCAN30, DOCK8, ZNF429, DPP8,
GUCY1A1, MAML2, UBN2, DDI2, PCMTD1, KLHL24, NRIP1, ELF2, BRAF, MCC, LPGAT1, DLG1, CRY2, KLF11, TLN2, PCF11, EIF4E3, DDX17, CASP10, USF3, PTGER3, MTSS1, AL354822.1, ZNF676, CEP162
